# myofibrillar myopathy 5

Organism: Mus musculus
Source: Rat Genome Database disease ontology annotations
Evidence codes: IAGP association of genotype and phenotype; ISO sequence orthology

A myofibrillar myopathy that has material basis in heterozygous mutation in the FLNC gene on chromosome 7q32.

Genes annotated directly (2):
- Flnb (filamin, beta): ISO from ClinVar PMID:14991055; ISO from ClinVar PMID:16752402
- Flnc (filamin C, gamma): IAGP from MouseDO; ISO from CTD; ISO from OMIM; 3 more

Identifier: DOID:0080096
Synonyms: filamin C-related myofibrillar myopathy; filaminopathy; filaminopathy, autosomal dominant; MFM5; MFM, filamin C-related
Parent terms: is a autosomal dominant disease; is a myofibrillar myopathy
